Organism: Homo sapiens
Source: Comparative Toxicogenomics Database

Marker or mechanism genes (5):
- CA9 (carbonic anhydrase 9): PMID 20526721
- SLC2A1 (solute carrier family 2 member 1): PMID 20526721
- STAT5A (signal transducer and activator of transcription 5A): PMID 15609129
- HIF1A (hypoxia inducible factor 1 subunit alpha): PMID 20526721
- LDHB (lactate dehydrogenase B): PMID 23437403

Disease: Carcinoma, Intraductal, Noninfiltrating
Identifier: MESH:D002285
